Transcription factor: HEXIM1 (HEXIM P-TEFb complex subunit 1)
Species: Homo sapiens
Database: TransmiR v3, ChIP-seq

Level 1: binding at a predicted promoter (143):
- hsa-mir-6799
- hsa-mir-6865
- hsa-mir-6090
- hsa-mir-101-1
- hsa-mir-5680
- hsa-mir-3605
- hsa-mir-4292
- hsa-mir-661
- hsa-mir-3648-2
- hsa-mir-3664
- hsa-mir-3621
- hsa-mir-30d
- hsa-mir-1302-2
- hsa-mir-6753
- hsa-mir-1301
- hsa-mir-611
- hsa-mir-3168
- hsa-mir-640
- hsa-mir-1244-1
- hsa-mir-5693
- hsa-mir-3675
- hsa-mir-12122
- hsa-mir-9903
- hsa-mir-191
- hsa-mir-1302-3
- hsa-mir-12136
- hsa-mir-15b
- hsa-mir-3648-1
- hsa-mir-4638
- hsa-mir-8075
- hsa-mir-671
- hsa-mir-30b
- hsa-mir-6724-4
- hsa-mir-6083
- hsa-mir-6770-2
- hsa-mir-5087
- hsa-mir-1538
- hsa-mir-6724-2
- hsa-mir-3661
- hsa-mir-4762
- hsa-mir-1207
- hsa-mir-6859-2
- hsa-mir-7110
- hsa-mir-6724-3
- hsa-mir-92b
- hsa-mir-4514
- hsa-mir-210
- hsa-mir-6813
- hsa-mir-16-2
- hsa-mir-563
- hsa-mir-6859-4
- hsa-mir-4442
- hsa-mir-12130
- hsa-mir-1234
- hsa-mir-5188
- hsa-mir-10401
- hsa-mir-5002
- hsa-mir-3180-4
- hsa-mir-3134
- hsa-mir-3913-2
- hsa-mir-3180-2
- hsa-mir-3180-1
- hsa-mir-3913-1
- hsa-mir-4522
- hsa-mir-12127
- hsa-mir-3671
- hsa-mir-6511a-2
- hsa-mir-9-1
- hsa-mir-3678
- hsa-mir-203b
- hsa-mir-6516
- hsa-mir-3190
- hsa-mir-4429
- hsa-mir-3941
- hsa-mir-146b
- hsa-mir-3927
- hsa-mir-3909
- hsa-mir-663a
- hsa-mir-568
- hsa-mir-624
- hsa-mir-4774
- hsa-mir-8078
- hsa-mir-9851
- hsa-mir-3677
- hsa-mir-1179
- hsa-mir-6864
- hsa-mir-4712
- hsa-mir-4503
- hsa-mir-4633
- hsa-mir-1302-10
- hsa-mir-6860
- hsa-mir-7845
- hsa-mir-4746
- hsa-mir-12133
- hsa-mir-7974
- hsa-mir-6505
- hsa-mir-942
- hsa-mir-1271
- hsa-mir-2355
- hsa-mir-219a-1
- hsa-mir-4513
- hsa-mir-9898
- hsa-mir-10396b
- hsa-mir-4686
- hsa-mir-3143
- hsa-mir-4434
- hsa-mir-3610
- hsa-mir-4796
- hsa-mir-5692c-2
- hsa-mir-1302-9
- hsa-mir-12117
- hsa-mir-1205
- hsa-mir-3180-3
- hsa-mir-548i-1
- hsa-mir-1206
- hsa-mir-1913
- hsa-mir-425
- hsa-mir-3133
- hsa-mir-5092
- hsa-mir-6730
- hsa-mir-5093
- hsa-mir-6129
- hsa-mir-7-3
- hsa-mir-7-2
- hsa-mir-6724-1
- hsa-mir-3663
- hsa-mir-550a-1
- hsa-mir-4706
- hsa-mir-4737
- hsa-mir-7112
- hsa-mir-12119
- hsa-mir-128-1
- hsa-mir-10397
- hsa-mir-4515
- hsa-mir-10396a
- hsa-mir-940
- hsa-mir-634
- hsa-mir-12132
- hsa-mir-548t
- hsa-mir-6529
- hsa-mir-4267
- hsa-mir-3198-2
- hsa-mir-1322

Level 2: binding at a promoter supported by high-throughput data (216):
hsa-mir-6866 hsa-mir-7706 hsa-mir-6770-1 hsa-mir-6515 hsa-mir-106b hsa-mir-548ar hsa-mir-4680 hsa-mir-1539 hsa-mir-612 hsa-mir-3137 hsa-mir-632 hsa-mir-3940 hsa-let-7i hsa-mir-6850 hsa-mir-3150a hsa-mir-6818 hsa-mir-548a-3 hsa-mir-6755 hsa-mir-583 hsa-mir-1226 hsa-mir-1296 hsa-mir-1278 hsa-mir-1266 hsa-mir-3160-1 hsa-mir-6802
hsa-mir-1237 hsa-mir-4723 hsa-mir-6511b-2 hsa-mir-609 hsa-mir-5697 hsa-mir-601 hsa-mir-3173 hsa-mir-619 hsa-mir-4761 hsa-mir-1825 hsa-mir-3127 hsa-mir-6859-3 hsa-mir-7705 hsa-mir-4653 hsa-mir-4786 hsa-mir-4651 hsa-mir-148b hsa-mir-6848 hsa-mir-3912 hsa-mir-6804 hsa-mir-7150 hsa-mir-4784 hsa-mir-6775 hsa-mir-590 hsa-mir-638
hsa-mir-4523 hsa-mir-4470 hsa-mir-25 hsa-mir-4797 hsa-mir-7111 hsa-mir-6079 hsa-mir-6853 hsa-mir-6884 hsa-mir-4639 hsa-mir-3651 hsa-mir-454 hsa-mir-636 hsa-mir-301a hsa-mir-3614 hsa-mir-641 hsa-mir-5000 hsa-mir-4312 hsa-mir-6514 hsa-mir-6806 hsa-mir-6840 hsa-mir-6770-3 hsa-mir-1294 hsa-mir-5090 hsa-mir-922 hsa-mir-577
hsa-mir-93 hsa-mir-762 hsa-mir-3680-1 hsa-mir-3652 hsa-mir-1273d hsa-mir-6511a-1 hsa-mir-6786 hsa-mir-378d-2 hsa-mir-6852 hsa-mir-6751 hsa-mir-581 hsa-mir-4323 hsa-mir-4308 hsa-mir-1292 hsa-mir-4517 hsa-mir-4485 hsa-mir-548e hsa-mir-1258 hsa-mir-140 hsa-mir-6816 hsa-mir-5006 hsa-mir-4748 hsa-mir-6826 hsa-mir-5582 hsa-mir-4644
hsa-mir-593 hsa-mir-4504 hsa-mir-5001 hsa-mir-621 hsa-mir-6125 hsa-mir-555 hsa-mir-4771-2 hsa-mir-4482 hsa-mir-3680-2 hsa-mir-5706 hsa-mir-6869 hsa-mir-4459 hsa-mir-4729 hsa-mir-30c-1 hsa-mir-449c hsa-mir-6762 hsa-mir-6844 hsa-mir-765 hsa-mir-449b hsa-mir-6508 hsa-mir-939 hsa-mir-4315-1 hsa-mir-203a hsa-mir-107 hsa-let-7d
hsa-mir-6512 hsa-mir-484 hsa-mir-6769a hsa-mir-6874 hsa-mir-6766 hsa-mir-635 hsa-mir-1285-1 hsa-mir-4685 hsa-mir-6812 hsa-mir-4720 hsa-mir-103a-2 hsa-mir-1291 hsa-mir-608 hsa-mir-3064 hsa-mir-135b hsa-mir-4315-2 hsa-mir-4730 hsa-mir-6859-1 hsa-mir-5009 hsa-mir-3115 hsa-mir-147b hsa-mir-4467 hsa-mir-4804 hsa-mir-4666a hsa-mir-6878
hsa-mir-6793 hsa-mir-8086 hsa-mir-4634 hsa-mir-3116-1 hsa-mir-4782 hsa-mir-6871 hsa-mir-1343 hsa-mir-3609 hsa-mir-196a-1 hsa-mir-5091 hsa-mir-6855 hsa-mir-4646 hsa-mir-6832 hsa-mir-4449 hsa-mir-554 hsa-mir-5585 hsa-mir-6882 hsa-mir-3615 hsa-mir-340 hsa-mir-1302-11 hsa-mir-6831 hsa-mir-6803 hsa-mir-6506 hsa-mir-548d-1 hsa-mir-4285
hsa-mir-4498 hsa-mir-4738 hsa-mir-6810 hsa-mir-4448 hsa-mir-4511 hsa-mir-7-1 hsa-mir-578 hsa-mir-544b hsa-mir-6791 hsa-mir-576 hsa-mir-2909 hsa-mir-5047 hsa-mir-3162 hsa-mir-1248 hsa-mir-6856 hsa-mir-3121 hsa-mir-6070 hsa-mir-4663 hsa-mir-6807 hsa-mir-1204 hsa-mir-6849 hsa-mir-4744 hsa-mir-744 hsa-mir-586 hsa-mir-4779
hsa-mir-3944 hsa-mir-21 hsa-mir-5089 hsa-mir-630 hsa-mir-548n hsa-mir-4722 hsa-mir-6797 hsa-mir-4647 hsa-mir-4479 hsa-let-7a-1 hsa-mir-449a hsa-mir-31 hsa-mir-30e hsa-mir-6785 hsa-mir-5094 hsa-let-7f-1
